chr11 46451805 46451887
Homo sapiens, miEAA, miRBase Cluster precursor

microRNAs (2):
hsa-mir-3160-1, hsa-mir-3160-2
